# GOMF_TRANSLATION_REPRESSOR_ACTIVITY

Organism: Homo sapiens
Source: MSigDB 2026.2.Hs, GO molecular function

translation repressor activity

Members (36):
ACO1, C8orf88, CELF1, CELF4, CIRBP, CPEB1, CPEB2, CPEB3, CPEB4, CYFIP1, DAPL1, DHFR, DHFRP1, EIF4EBP1, EIF4EBP2, EIF4EBP3, FMR1, GIGYF2, IFRD2, IREB2, NANOS1, PAIP2, PAIP2B, PURA, PURB,
RARA, SAMD4A, SAMD4B, SERBP1, SHMT1, TRIM71, TYMS, ZFP36, ZFP36L1, ZFP36L2, ZNF540

Exact source: GO:0030371
